Phenotype: normal protein localization to chromatin at highly transcribed RNA polymerase II genes during vegetative growth
Species: Schizosaccharomyces pombe
Database: PomBase single-locus phenotype annotations
Description: A cell phenotype observed in the vegetative growth phase of the life cycle in which the localization of a protein to chromatin regions where RNA polymerase II actively transcribes genes is normal (i.e. indistinguishable from wild type).
Identifier: FYPO:0005949
Synonyms: normal protein localisation to chromatin at highly transcribed RNA polymerase II genes during vegetative growth; normal protein localization to chromatin at polymerase II highly transcribed genes during vegetative growth
Parent terms: is a normal protein localization to chromatin at RNA polymerase II-transcribed genes during vegetative growth

Genes whose perturbation gives this phenotype (3):
- hrp1 (CENP-A chaperone, CHD family Hrp1): hrp1delta (deletion, Co-immunoprecipitation experiment) PMID:28218250
- hrp3 (CHD family chromatin remodeller Hrp3): hrp3delta (deletion, Co-immunoprecipitation experiment) PMID:28218250
- swr1 (Swr1 complex histone chaperone module subunit, SNF2 family ATP-dependent chromatin remodeller Swr1): swr1delta (deletion, Co-immunoprecipitation experiment) PMID:28218250
